Organism: Homo sapiens
Source: SynGO

Annotated genes (4):
- CYFIP1 (cytoplasmic FMR1 interacting protein 1): PMID 24050404 (intacttissue, cultneuron, wb, generic, crystal, ip, knockout, rnai, overexpression, antibody)
- EIF4A3 (eukaryotic translation initiation factor 4A3): PMID 17632064 (cultneuron, confocal, generic, rnai, antibody)
- FMR1 (fragile X messenger ribonucleoprotein 1): PMID 12032354 (intacttissue, field, knockout)
- EIF4E (eukaryotic translation initiation factor 4E): PMID 23263185 (intacttissue, confocal, patchclamp, field, wb, knockout); PMID 22500638 (intacttissue, confocal, generic, knockout)

Synaptic term: regulation of translation at postsynapse, modulating synaptic transmission
GO term: GO:0099578
